Disease: Osteopoikilosis
Species: Homo sapiens
Database: Rat Genome Database disease ontology annotations
Description: An osteosclerosis that results in numerous bone islands located in skeleton.
Identifier: DOID:11991
Synonyms: osteopoikiloses
Parent terms: is a osteosclerosis; is a connective tissue disease
Child terms with annotated genes: Isolated Osteopoikilosis (2); Melorheostosis with Osteopoikilosis (1)
Evidence codes: IAGP association of genotype and phenotype

Genes annotated directly (1):
- LEMD3 (LEM domain containing 3): IAGP from ClinVar

Further genes annotated to more specific terms (1):
- ELN (elastin)
